GO term: diphthine-ammonia ligase activity
Species: Xenopus laevis
Database: Gene Ontology annotations
Description: Catalysis of the reaction: ATP + diphthine + NH4 = ADP + diphthamide + H+ + phosphate.
Identifier: GO:0017178
Parent terms: is a acid-ammonia (or amide) ligase activity
Aspect: molecular function
Evidence codes: IEA electronic annotation

Genes annotated directly (1):
- dph6.L (diphthamine biosynthesis 6 L homeolog): enables, IEA
